# abnormality of the stomach

Organism: Homo sapiens
Source: Harmonizome dataset GWASdb SNP-Phenotype Associations
Set type: phenotype
Association: gene-phenotype associations by manual GWAS curation
Measurement: genetic association by data aggregation from genome-wide association and other genetic association studies

An abnormality of the stomach. (Human Phenotype Ontology, HP_0002577)

Genes (32):
APOE, TOMM40, LDLR, PRKAA1, LPA, PSCA, DNAH11, LRFN2, CREBRF, PCSK7, BNIP1, APOA1, SIK3, HMGCR, PLCE1, ZBTB20, CHEK2, ABCG8, SLCO1B1, MUC1, MTX1, TRIM46, APOC1, FBXO11, CETP,
ABCC2, PLCXD2, LY6K, PCNP, SPATA6L, ZBTB11, RELN

Link: http://jjwanglab.org/gwasdb/gwasdb2/gwasdb2/go_trait/HP:0002577
